GO term: zinc ion import into Golgi lumen
Species: Schizosaccharomyces pombe
Database: Gene Ontology annotations
Description: The directed import of zinc(2+) from the cytosol across the Golgi membrane into the Golgi lumen.
Identifier: GO:1904257
Synonyms: cytosol to Golgi apparatus zinc transport; zinc II ion import across Golgi membrane; zinc ion import across Golgi membrane; zinc ion import into Golgi apparatus; zinc(2+) import across Golgi membrane
Parent terms: is a zinc ion import into organelle; is a cytosol to Golgi apparatus transport
Aspect: biological process
Evidence codes: IBA biological aspect of ancestor; IGI genetic interaction; IMP mutant phenotype

Genes annotated directly (2):
- zrg17 (Zn(2+) transporter Zrg17): involved in, IGI with cis4 PMID:18199682
- cis4 (Golgi zinc importer, CDF family, Cis4): involved in, IMP PMID:18199682; IBA
